NAD+-histone H3S10 serine ADP-ribosyltransferase activity
Rattus norvegicus, Gene Ontology annotations

Catalysis of the transfer of ADP-ribose groups to the serine-10 or an equivalent residue of the N-terminal tail of histone H3.

Identifier: GO:0140817
Synonyms: NAD+-histone H3-S10 serine ADP-ribosyltransferase activity; NAD+-histone-serine ADP-ribosyltransferase activity (H3-S10 specific)
Parent terms: is a NAD+-protein-serine ADP-ribosyltransferase activity
Aspect: molecular function
Evidence codes: IEA electronic annotation; ISO sequence orthology

Genes annotated directly (1):
- Parp1 (poly (ADP-ribose) polymerase 1): enables, IEA; ISO
